# response to starvation

Organism: Canis lupus familiaris
Source: Gene Ontology annotations
Aspect: biological process
Evidence codes: IBA biological aspect of ancestor; IEA electronic annotation

Any process that results in a change in state or activity of a cell or an organism (in terms of movement, secretion, enzyme production, gene expression, etc.) as a result of a starvation stimulus, deprivation of nourishment.

Genes annotated directly: involved in, IEA (11):
- FOXK2 (forkhead box K2)
- PCK2 (phosphoenolpyruvate carboxykinase 2, mitochondrial)
- FOXK1 (forkhead box K1)
- DDIT3 (DNA damage inducible transcript 3)
- CHEK2 (checkpoint kinase 2)
- PDK4 (pyruvate dehydrogenase kinase 4)
- TBC1D5 (TBC1 domain family member 5)
- BCAS3 (BCAS3 microtubule associated cell migration factor)
- ZFP36 (ZFP36 ring finger protein)
- YARS1 (tyrosyl-tRNA synthetase 1)
- TRIM32 (tripartite motif containing 32)

Genes annotated directly: involved in, IBA; IEA (7):
GIP, FOXO3, ULK2, PCK1, ULK1, HCRT, ULK3

Further genes annotated to more specific terms (100):
- A0A8I3N7J8
- A0A8I3P1P7
- A0A8I3PNN9
- ALB (albumin)
- ASNS (asparagine synthetase (glutamine-hydrolyzing))
- ATF2 (activating transcription factor 2)
- ATF3 (activating transcription factor 3)
- ATF4 (activating transcription factor 4)
- ATG14 (autophagy related 14)
- ATG5 (autophagy related 5)
- ATG7 (autophagy related 7)
- AXIN1 (axin 1)
- BECN1 (beclin 1)
- BECN2 (beclin 2)
- BMPR2 (bone morphogenetic protein receptor type 2)
- CARTPT (CART prepropeptide)
- CASTOR1 (cytosolic arginine sensor for mTORC1 subunit 1)
- CDKN1A (cyclin dependent kinase inhibitor 1A)
- CLEC16A (C-type lectin domain containing 16A)
- DAP (death associated protein)
- DAPL1 (death associated protein like 1)
- DELE1 (DAP3 binding cell death enhancer 1)
- DEPDC5 (DEP domain containing 5, GATOR1 subcomplex subunit)
- EIF2AK3 (eukaryotic translation initiation factor 2 alpha kinase 3)
- EIF2S1 (eukaryotic translation initiation factor 2 subunit alpha)
- FLCN (folliculin)
- FOXO1 (forkhead box O1)
- GABARAP (GABA type A receptor-associated protein)
- GALP (galanin like peptide)
- GBA1 (glucosylceramidase beta 1)
- GCN1 (GCN1 activator of EIF2AK4)
- HFE (homeostatic iron regulator)
- HSPA5 (heat shock protein family A (Hsp70) member 5)
- INHBB (inhibin subunit beta B)
- ITFG2 (integrin alpha FG-GAP repeat containing 2)
- KICS2 (KICSTOR subunit 2)
- KLF10 (KLF transcription factor 10)
- KPTN (kaptin, actin binding protein)
- KRT20 (keratin 20)
- LAMP2 (lysosomal associated membrane protein 2)
- LARP1 (La ribonucleoprotein 1, translational regulator)
- LRRK2 (leucine rich repeat kinase 2)
- MAP1LC3C (microtubule associated protein 1 light chain 3 gamma)
- MAP3K5 (mitogen-activated protein kinase kinase kinase 5)
- MAPK1 (mitogen-activated protein kinase 1)
- MCU (mitochondrial calcium uniporter)
- MICU1 (mitochondrial calcium uptake 1)
- MIOS (meiosis regulator for oocyte development)
- MTOR (mechanistic target of rapamycin kinase)
- MYBBP1A (MYB binding protein 1a)
- NFE2L2 (NFE2 like bZIP transcription factor 2)
- NPRL2 (NPR2 like, GATOR1 complex subunit)
- NPRL3 (NPR3 like, GATOR1 complex subunit)
- NUAK2 (NUAK family kinase 2)
- NUPR2 (nuclear protein 2, transcriptional regulator)
- PAK5 (p21 (RAC1) activated kinase 5)
- PAK6 (p21 (RAC1) activated kinase 6)
- PEX2 (peroxisomal biogenesis factor 2)
- PIK3C3 (phosphatidylinositol 3-kinase catalytic subunit type 3)
- PIK3R4 (phosphoinositide-3-kinase regulatory subunit 4)
- PLIN2 (perilipin 2)
- PLIN3 (perilipin 3)
- PMAIP1 (phorbol-12-myristate-13-acetate-induced protein 1)
- PRKAA1 (protein kinase AMP-activated catalytic subunit alpha 1)
- PRKAA2 (protein kinase AMP-activated catalytic subunit alpha 2)
- PRKAG1 (protein kinase AMP-activated non-catalytic subunit gamma 1)
- PRKAG2 (protein kinase AMP-activated non-catalytic subunit gamma 2)
- PRKAG3 (protein kinase AMP-activated non-catalytic subunit gamma 3)
- PSENEN (presenilin enhancer, gamma-secretase subunit)
- RIPOR1 (RHO family interacting cell polarization regulator 1)
- RPTOR (regulatory associated protein of MTOR complex 1)
- RRAGA (Ras related GTP binding A)
- RRAGB (Ras related GTP binding B)
- RRAGC (Ras related GTP binding C)
- RRAGD (Ras related GTP binding D)
- RRP8 (ribosomal RNA processing 8)
- SAMTOR (S-adenosylmethionine sensor upstream of mTORC1)
- SAR1A (secretion associated Ras related GTPase 1A)
- SAR1B (secretion associated Ras related GTPase 1B)
- SESN1 (sestrin 1)
- SESN2 (sestrin 2)
- SESN3 (sestrin 3)
- SFRP1 (secreted frizzled related protein 1)
- SMDT1 (single-pass membrane protein with aspartate rich tail 1)
- STK11 (serine/threonine kinase 11)
- STK26 (serine/threonine kinase 26)
- SZT2 (SZT2 subunit of KICSTOR complex)
- TBC1D7 (TBC1 domain family member 7)
- TFEB (transcription factor EB)
- TSC1 (TSC complex subunit 1)
- TSC2 (TSC complex subunit 2)
- TTC5 (tetratricopeptide repeat domain 5)
- VPS41 (VPS41 subunit of HOPS complex)
- WDR24 (WD repeat domain 24)
- WDR45B (WD repeat domain 45B)
- WDR59 (WD repeat domain 59)
- WIPI1 (WD repeat domain, phosphoinositide interacting 1)
- WIPI2 (WD repeat domain, phosphoinositide interacting 2)
- XPR1 (xenotropic and polytropic retrovirus receptor 1)
- YWHAG (tyrosine 3-monooxygenase/tryptophan 5-monooxygenase activation protein gamma)

Identifier: GO:0042594
Parent terms: is a response to stress; is a response to nutrient levels
Child terms with annotated genes: cellular response to starvation (98); behavioral response to starvation (1); response to metal ion starvation (2); response to amino acid starvation (38)
